DNAJB14
Homo sapiens, miEAA, miRTarBase mature

microRNAs (48):
hsa-miR-1277-5p, hsa-miR-1284, hsa-miR-187-5p, hsa-miR-190a-3p, hsa-miR-221-3p, hsa-miR-222-3p, hsa-miR-302a-3p, hsa-miR-302b-3p, hsa-miR-302c-3p, hsa-miR-302d-3p, hsa-miR-302e, hsa-miR-302f, hsa-miR-30c-5p, hsa-miR-335-5p, hsa-miR-3689a-5p, hsa-miR-3689b-5p, hsa-miR-3689e, hsa-miR-3689f, hsa-miR-372-3p, hsa-miR-373-3p, hsa-miR-376c-3p, hsa-miR-3934-5p, hsa-miR-4789-5p, hsa-miR-500a-5p, hsa-miR-501-5p,
hsa-miR-5011-5p, hsa-miR-5089-3p, hsa-miR-5093, hsa-miR-512-3p, hsa-miR-519a-3p, hsa-miR-519b-3p, hsa-miR-519c-3p, hsa-miR-520a-3p, hsa-miR-520b-3p, hsa-miR-520c-3p, hsa-miR-520d-3p, hsa-miR-520e-3p, hsa-miR-548a-3p, hsa-miR-548ar-3p, hsa-miR-548av-3p, hsa-miR-548az-3p, hsa-miR-548e-3p, hsa-miR-548f-3p, hsa-miR-548g-3p, hsa-miR-548v, hsa-miR-552-3p, hsa-miR-5582-3p, hsa-miR-875-3p
